Organism: Homo sapiens
Source: Rat Genome Database disease ontology annotations
Evidence codes: EXP inferred from experiment; HEP high-throughput expression pattern; IAGP association of genotype and phenotype; IDA direct assay; IEP expression pattern; IMP mutant phenotype; ISO sequence orthology

Genes annotated directly (87):
- ACVR1B (activin A receptor type 1B): IAGP PMID:33880365
- ADCY1 (adenylate cyclase 1): EXP from CTD PMID:22941189
- APOA1 (apolipoprotein A1): treatment, IEP PMID:26996551
- APOC3 (apolipoprotein C3): treatment, IEP PMID:26996551
- ASCL1 (achaete-scute family bHLH transcription factor 1): EXP from CTD PMID:26253517
- ATM (ATM serine/threonine kinase): susceptibility, IAGP PMID:28642860
- ATRX (ATRX chromatin remodeler): disease progression, IAGP PMID:29748005; IEP PMID:31374064
- AVP (arginine vasopressin): EXP from CTD PMID:2832203
- AXIN2 (axin 2): disease progression, IAGP PMID:30346805
- B2M (beta-2-microglobulin): IAGP from ClinVar PMID:26619011
- BCL2 (BCL2 apoptosis regulator): susceptibility, IAGP PMID:26311051
- BCLAF1 (BCL2 associated transcription factor 1): EXP from CTD PMID:22941189
- CCND1 (cyclin D1): disease progression, IAGP PMID:29739297
- CDKN1B (cyclin dependent kinase inhibitor 1B): IEP PMID:9500468
- CDYL (chromodomain Y like): EXP from CTD PMID:22941189
- CHEK2 (checkpoint kinase 2): IAGP from ClinVar
- CHRNA3 (cholinergic receptor nicotinic alpha 3 subunit): IEP PMID:20124469 | susceptibility, IAGP PMID:22280835
- CHRNA5 (cholinergic receptor nicotinic alpha 5 subunit): IEP PMID:20124469
- CHRNA9 (cholinergic receptor nicotinic alpha 9 subunit): susceptibility, IAGP PMID:22280835
- CHRNB4 (cholinergic receptor nicotinic beta 4 subunit): IEP PMID:20124469
- CKB (creatine kinase B): EXP from CTD PMID:2828370
- CNTNAP2 (contactin associated protein 2): EXP from CTD PMID:22941189
- COL22A1 (collagen type XXII alpha 1 chain): EXP from CTD PMID:22941189
- COL4A2 (collagen type IV alpha 2 chain): EXP from CTD PMID:22941189
- CREBBP (CREB binding lysine acetyltransferase): EXP from CTD PMID:22941188
- CSF1R (colony stimulating factor 1 receptor): exacerbates, IEP PMID:1390197
- CSF3 (colony stimulating factor 3): EXP from CTD PMID:9093707
- CYP24A1 (cytochrome P450 family 24 subfamily A member 1): susceptibility, IAGP PMID:31264381
- DIP2C (DIP2 acetate--CoA ligase C (putative)): EXP from CTD PMID:22941189
- DNMT3B (DNA methyltransferase 3 beta): susceptibility, IAGP PMID:15528220
- E2F1 (E2F transcription factor 1): IEP PMID:11313916 | disease progression, IEP PMID:24755270 | treatment, IMP PMID:23792570
- EEF2 (eukaryotic translation elongation factor 2): IEP PMID:24589652
- EGFR (epidermal growth factor receptor): EXP from CTD PMID:20837450
- ELAVL2 (ELAV like RNA binding protein 2): EXP from CTD PMID:22941189
- EP300 (EP300 lysine acetyltransferase): EXP from CTD PMID:22941188
- EPHA7 (EPH receptor A7): EXP from CTD PMID:22941188
- FAT1 (FAT atypical cadherin 1): IAGP PMID:31199602
- FGFR1 (fibroblast growth factor receptor 1): EXP from CTD PMID:22941188
- FOXA1 (forkhead box A1): disease progression, IEP PMID:22383183
- GRIK3 (glutamate ionotropic receptor kainate type subunit 3): EXP from CTD PMID:22941189
- GRM8 (glutamate metabotropic receptor 8): EXP from CTD PMID:22941189
- GRP (gastrin releasing peptide): disease progression, IEP PMID:30146822
- HBB (hemoglobin subunit beta): disease progression, IDA PMID:36106347
- HSPA1B (heat shock protein family A (Hsp70) member 1B): disease progression, IAGP PMID:22468780
- ID2 (inhibitor of DNA binding 2): EXP from CTD PMID:23582323
- INSM1 (INSM transcriptional repressor 1): EXP from CTD PMID:23582323
- ITGB1 (integrin subunit beta 1): disease progression, IEP PMID:21063403 | treatment, IEP PMID:12168902
- KDM6A (lysine demethylase 6A): IAGP PMID:31199602
- KHSRP (KH-type splicing regulatory protein): EXP from CTD PMID:22941189
- KIF21A (kinesin family member 21A): EXP from CTD PMID:22941189
- KIT (KIT proto-oncogene, receptor tyrosine kinase): EXP from CTD PMID:15499612
- KMT2A (lysine methyltransferase 2A): EXP from CTD PMID:22941188
- KMT2D (lysine methyltransferase 2D): IAGP PMID:28007623; IAGP PMID:29627316; IAGP PMID:29748005 | disease progression, IAGP PMID:27873319
- LAMA3 (laminin subunit alpha 3): IAGP PMID:12855645
- LAMB3 (laminin subunit beta 3): IAGP PMID:12855645
- LAMC2 (laminin subunit gamma 2): IAGP PMID:12855645
- LYRM9 (LYR motif containing 9): EXP from CTD PMID:22941189
- MAX (MYC associated transcriptional regulator X): IAGP PMID:24362264
- MTHFR (methylenetetrahydrofolate reductase): severity, IAGP PMID:17533396
- MTOR (mechanistic target of rapamycin kinase): disease progression, IAGP PMID:28280736
- MYC (MYC proto-oncogene, bHLH transcription factor): disease progression, ISO PMID:28089889
- MYCL (MYCL proto-oncogene, bHLH transcription factor): EXP from CTD PMID:22941189
- NDRG1 (N-myc downstream regulated 1): EXP from CTD PMID:15341671
- PBRM1 (polybromo 1): disease progression, IAGP PMID:29748005
- PIK3R1 (phosphoinositide-3-kinase regulatory subunit 1): disease progression, IAGP PMID:28280736
- PLSCR4 (phospholipid scramblase 4): EXP from CTD PMID:22941189
- PTEN (phosphatase and tensin homolog): EXP from CTD PMID:22941188
- PTK2 (protein tyrosine kinase 2): IAGP PMID:20802517 | disease progression, IEP PMID:21800286
- RAD52 (RAD52 DNA repair protein): susceptibility, IAGP PMID:26629180 | treatment, IAGP PMID:27531263
- RARB (retinoic acid receptor beta): IAGP PMID:29851970
- RASSF8 (Ras association domain family member 8): EXP from CTD PMID:22941189
- RB1 (RB transcriptional corepressor 1): EXP from CTD PMID:22941188; IAGP from ClinVar PMID:10486322; IAGP from ClinVar PMID:10502774; 1 more
- RICTOR (RPTOR independent companion of MTOR complex 2): severity, IAGP PMID:27863413; IEP PMID:31454632
- RIMS2 (regulating synaptic membrane exocytosis 2): EXP from CTD PMID:22941189
- RUNX1T1 (RUNX1 partner transcriptional co-repressor 1): EXP from CTD PMID:22941189
- SATB2 (SATB homeobox 2): EXP from CTD PMID:22941189
- SKP2 (S-phase kinase associated protein 2): IEP PMID:12107105
- SLIT2 (slit guidance ligand 2): EXP from CTD PMID:22941188
- SMARCA4 (SWI/SNF related BAF chromatin remodeling complex subunit ATPase 4): EXP from CTD PMID:26343384
- SOX2 (SRY-box transcription factor 2): EXP from CTD PMID:22941189
- TMEM132D (transmembrane protein 132D): EXP from CTD PMID:22941189
- TP53 (tumor protein p53): EXP from CTD PMID:22941188; IAGP from ClinVar PMID:10229196; IAGP from ClinVar PMID:11793474
- TP73 (tumor protein p73): IAGP PMID:26168399
- TRPA1 (transient receptor potential cation channel subfamily A member 1): IEP PMID:23219522
- TTR (transthyretin): HEP PMID:26943652
- XPO5 (exportin 5): severity, IAGP PMID:24648983
- ZDBF2 (zinc finger DBF-type containing 2): EXP from CTD PMID:22941189

Disease: lung small cell carcinoma
A lung carcinoma that has material basis in primitive-appearing cells that are smaller than normal cells and is located in the lung.
Identifier: DOID:5409
Synonyms: oat cell carcinoma of lung; oat cell lung cancer; small cell cancer of the lung; small cell carcinoma of lung; small cell lung cancer; small cell neuroendocrine carcinoma
Parent terms: is a small cell carcinoma; is a neuroendocrine carcinoma; is a bronchus carcinoma; is a lung carcinoma
Child terms with annotated genes: lung oat cell carcinoma (1)
